Organism: Sus scrofa
Source: Gene Ontology annotations
Aspect: biological process
Evidence codes: IEA electronic annotation

Genes annotated directly (2):
- FOXF1 (forkhead box F1): involved in, IEA
- GATA4 (GATA binding protein 4): involved in, IEA

Further genes annotated to more specific terms (17):
- ADAMTS5 (ADAM metallopeptidase with thrombospondin type 1 motif 5)
- APLNR (apelin receptor)
- BMP2 (bone morphogenetic protein 2)
- BMP7 (bone morphogenetic protein 7)
- DCHS1 (dachsous cadherin-related 1)
- ENG (endoglin)
- GATA5 (GATA binding protein 5)
- HEYL (hes related family bHLH transcription factor with YRPW motif like)
- ISL1 (ISL LIM homeobox 1)
- JAG1 (jagged canonical Notch ligand 1)
- NOTCH1 (notch receptor 1)
- ROBO2 (roundabout guidance receptor 2)
- SMAD2 (SMAD family member 2)
- SMAD4 (SMAD family member 4)
- SNAI1 (snail family transcriptional repressor 1)
- SOX9 (SRY-box transcription factor 9)
- TBX20 (T-box transcription factor 20)

GO term: endocardial cushion development
The progression of a cardiac cushion over time, from its initial formation to the mature structure. The endocardial cushion is a specialized region of mesenchymal cells that will give rise to the heart septa and valves.
Identifier: GO:0003197
Parent terms: is a mesenchyme development; part of heart development
Child terms with annotated genes: endocardial cushion morphogenesis (16); endocardial cushion cell differentiation (1)
